Organism: Homo sapiens
Source: Harmonizome dataset Tabula Sapiens Gene-Cell Associations
Set type: cell type
Association: gene-cell type associations by differential expression of gene across cell types
Measurement: gene expression by RNA-seq

Genes (100):
GPR68, PGF, F2RL3, CA8, GRPEL2, RHOJ, TIPE1, MCTP1, MSN, SERPINE1, MYO10, TBX1, PDGFB, BCL6B, CDC42EP3, ITGA5, FMNL3, IRAK2, ELOVL7, NEURL1B, RGS3, ZNF267, ESAM, CX3CL1, AFAP1L1,
SLC39A1, RNF19B, ITPKB, PKIG, SPHK1, CSF2, RCAN1, CALCRL, PLS3, PDGFA, TNIP1, TMEM255B, MYO1E, SLX1A, LRRC8C, TLL1, CLDN15, ABCG1, PCDH1, ITPRIP, ECE1, ABLIM2, ZNF71, SHROOM4, OLFM1,
ZC3H12C, CAV2, JAG1, SSH1, STK38L, COL15A1, SEMA7A, IBSP, RAPGEF5, ERG, ETS1, RELL1, PSMA6, SCARF1, DACH1, RASGRF2, CLDN14, RAI14, RPGR, RNF122, TNIP2, GIT1, RAB12, CAV1, TM4SF1,
LMO2, CD40, SOX7, DRC11, TSHZ1, ZNF385D, SUSD6, DOCK4, PRKCH, UBTD1, SAMD14, PTPN12, CLEC1A, ELK3, RASGRP3, ECSCR, MAFG, SLC35G2, RASIP1, DAPK3, TRAF3IP2, ANGPT2, SLCO4A1, SIN3B, CC2D2B

Gene list: Skin-endothelial cell
endothelial cell from skin associated with CL_0000115 (Tabula Sapiens)
